Organism: Rattus norvegicus
Source: Rat Genome Database disease ontology annotations
Evidence codes: IEP expression pattern; ISO sequence orthology

Genes annotated directly (6):
- Mmp9 (matrix metallopeptidase 9): IEP PMID:23079570
- Tubb3 (tubulin, beta 3 class III): ISO from ClinVar PMID:25741868
- Mir222 (microRNA 222): treatment, IEP PMID:30852906
- Kit (KIT proto-oncogene receptor tyrosine kinase): treatment, IEP PMID:30852906
- Hmox1 (heme oxygenase 1): treatment, IEP PMID:22921918
- Nos3 (nitric oxide synthase 3): treatment, IEP PMID:30852906

Further genes annotated to more specific terms (31):
Flna Tymp Slc6a14 Chrm3 Rad21 Kat6a Kcna1 Mocs2 Erbb3 Foxred1 L1cam Chd8 Actg1 Sgo1 Clmp Hfe Spry2 Tfap2b Pten Myl9 Polg Gucy2c Mylk Rb1 Lmod1
Actg2 Nup35 Tlx2 Rrm2b Myh11 Ncaph2

Disease: ileus
A condition caused by the lack of intestinal PERISTALSIS or INTESTINAL MOTILITY without any mechanical obstruction. This interference of the flow of INTESTINAL CONTENTS often leads to INTESTINAL OBSTRUCTION. Ileus may be classified into postoperative, inflammatory, metabolic, neurogenic, and drug-induced.
Identifier: DOID:8440
Synonyms: ileus of intestine
Parent terms: is a intestinal obstruction
Child terms with annotated genes: intestinal pseudo-obstruction (26); paralytic ileus (1); Meconium Ileus (4)
